# glycine binding

Organism: Mus musculus
Source: Gene Ontology annotations
Aspect: molecular function
Evidence codes: IBA biological aspect of ancestor; IDA direct assay; IEA electronic annotation; IMP mutant phenotype; ISO sequence orthology; ISS sequence or structural similarity

Binding to glycine, aminoethanoic acid.

Genes annotated directly (10):
- Grin1 (glutamate receptor, ionotropic, NMDA1 (zeta 1)): enables, IMP PMID:12586454; ISS; ISO; IEA
- Gnmt (glycine N-methyltransferase): enables, IBA; ISO; IEA
- Srr (serine racemase): enables, IDA PMID:15710237
- Gldc (glycine decarboxylase): enables, ISO; IEA
- Grin3a (glutamate receptor ionotropic, NMDA3A): enables, ISS; ISO; IEA
- Glra1 (glycine receptor, alpha 1 subunit): enables, IDA (occurs in spinal cord) PMID:7874121; IDA (occurs in brainstem) PMID:7874121; IMP (occurs in neuron; occurs in spinal cord) PMID:8062927; IMP (occurs in spinal cord) PMID:9145798; 3 more
- Glra3 (glycine receptor, alpha 3 subunit): enables, IEA
- Glra2 (glycine receptor, alpha 2 subunit): enables, IEA; ISO
- Glra4 (glycine receptor, alpha 4 subunit): enables, IEA
- Glrb (glycine receptor, beta subunit): contributes to, IEA; ISO; ISS PMID:8717357 | enables, IMP PMID:2983837; IMP (occurs in midbrain) PMID:6285205; IMP (occurs in cerebral cortex) PMID:6285205; IMP (occurs in spinal cord) PMID:6285205; 3 more

Genes annotated directly: enables, ISO (4):
Gss Grin2b Grin3b Cep104

Complexes and other annotated entities (1):
- NMDA receptor complex, GluN1-GluN2A-GluN2B: enables, ISS

Identifier: GO:0016594
Synonyms: aminoacetic acid binding; aminoethanoic acid binding; Gly binding
Parent terms: is a amino acid binding; is a carboxylic acid binding; is a cation binding
